Organism: Homo sapiens
Source: DSigDB
Evidence: PubChem bioassay activity

Targets (2):
- TDP1 (tyrosyl-DNA phosphodiesterase 1): Potency 21.136 uM
- TAAR1 (trace amine associated receptor 1): EC50 0.21904 uM; IC50 0.77037 uM

Compound: 1-(2,6-Dichlorobenzylideneamino)guanidine
